# TRIT1

Organism: Homo sapiens
Source: miEAA, miRTarBase mature

microRNAs (2):
- hsa-miR-183-5p
- hsa-miR-3615
